intestine (part 2 of 7)
Caenorhabditis elegans, Alliance of Genome Resources curated wild-type expression

A chain of very large cuboidal cells forming a wide central lumen in which food arrives from the posterior pharynx, is digested, and from which waste products proceed to the rectum.  Intestinal rings form in groups of two and four cells surrounding the common lumen; thus the epithelium is only one cell deep at any point, with neighboring cells firmly secured to their neighbors by apical adherens junctions.  These cells have very large nuclei and many large vacuoles, yolk granules, and other inclusions; the latter increase in number and electron density as the animal ages.

Identifier: WBbt:0005772
Parent terms: is a organ; part of digestive tract; part of alimentary system
Child terms with annotated genes: intestinal lumen (1); intestinal cell (220)

Genes expressed here, continued:
- cki-2: (Nematoda Life Stage, in situ reporter) PMID:19597327
- ckr-1: (Nematoda Life Stage, in situ reporter) PMID:35139370
- cle-1 (Collagen alpha-1(XVIII) chain;Endostatin domain-containing protein;Fibronectin type-III domain-containing protein): (Nematoda Life Stage, immunohistochemistry) PMID:11257122; (Nematoda Life Stage, in situ reporter) PMID:11257122
- clec-160: (Nematoda Life Stage, in situ reporter) PMID:30029661
- clec-38: (Nematoda Life Stage, in situ reporter) PMID:18434533
- clec-4: (adult Ce, in situ reporter) PMID:33793670; (L4 larva Ce, in situ reporter) PMID:33793670; 1 more
- clec-41: (all stages Ce, in situ reporter) PMID:33793670
- clec-5: (Nematoda Life Stage, in situ reporter) PMID:15338614
- clec-50: (Nematoda Life Stage, RNA in situ) PMID:12176330
- clec-52: (Nematoda Life Stage, in situ reporter) PMID:16354718; (Nematoda Life Stage, in situ reporter) PMID:15338614
- clec-53: (Nematoda Life Stage, in situ reporter) PMID:23449979
- clec-60: (Nematoda Life Stage, in situ reporter) PMID:16809667; (Nematoda Life Stage, in situ reporter) PMID:18981407
- clec-63: (Nematoda Life Stage, RNA in situ) PMID:10611331
- clec-65: (Nematoda Life Stage, RNA in situ) PMID:10611331
- clec-66 (C-type lectin domain-containing protein): (Nematoda Life Stage, RNA in situ) PMID:10611331
- clec-67 (C-type lectin domain-containing protein): (Nematoda Life Stage, RNA in situ) PMID:10611331; (Nematoda Life Stage, in situ reporter) PMID:17183709
- clec-73: (Nematoda Life Stage, in situ reporter) PMID:11997343
- clec-85: (Nematoda Life Stage, in situ reporter) PMID:17526726; (Nematoda Life Stage, RNA in situ) PMID:12176330; 1 more
- clh-1: (Nematoda Life Stage, in situ reporter) PMID:11078724
- clh-2: (Nematoda Life Stage, in situ reporter) PMID:11078724
- clh-3: (Nematoda Life Stage, in situ reporter) PMID:10567397
- clh-5: (Nematoda Life Stage, in situ reporter) PMID:15338614
- clh-6: (Nematoda Life Stage, in situ reporter) PMID:15338614; (Nematoda Life Stage, in situ reporter) PMID:11078724; 3 more
- cln-3.1: (Nematoda Life Stage, in situ reporter) PMID:15338614
- cln-3.2: (Nematoda Life Stage, in situ reporter) PMID:15338614
- clp-1: (Nematoda Life Stage, in situ reporter) PMID:22479198
- clp-2: (Nematoda Life Stage, in situ reporter) PMID:22479198
- clp-7: (Nematoda Life Stage, in situ reporter) PMID:22479198
- clpp-1: (Nematoda Life Stage, in situ reporter) PMID:16354718
- cmk-1: (Nematoda Life Stage, in situ reporter) PMID:15338614
- cnb-1: (Nematoda Life Stage, in situ reporter) PMID:15338614; (Nematoda Life Stage, in situ reporter) PMID:12221132
- cnc-4: (Nematoda Life Stage, in situ reporter) PMID:19875417
- cnc-6: (Nematoda Life Stage, RNA in situ) PMID:18636113
- cnep-1: (Nematoda Life Stage, in situ reporter) PMID:15338614
- cnnm-1: (Nematoda Life Stage, in situ reporter) PMID:27564576
- cnnm-3: (Nematoda Life Stage, in situ reporter) PMID:27564576; (Nematoda Life Stage, in situ reporter) PMID:15338614
- cnp-2: (Nematoda Life Stage, in situ reporter) PMID:18593529
- cnp-3: (Nematoda Life Stage, in situ reporter) PMID:18460897
- cnt-2: (Nematoda Life Stage, in situ reporter) PMID:15338614
- cogc-3: (Nematoda Life Stage, immunohistochemistry) PMID:16354716
- col-129: (Nematoda Life Stage, in situ reporter) PMID:15338614
- col-130: (Nematoda Life Stage, RNA in situ) PMID:16854972
- col-89: (Nematoda Life Stage, in situ reporter) PMID:15338614; (Nematoda Life Stage, in situ reporter) PMID:25517099
- copa-1: (Nematoda Life Stage, in situ reporter) PMID:15338614
- copb-1: (Nematoda Life Stage, in situ reporter) PMID:15338614
- copd-1: (Nematoda Life Stage, in situ reporter) PMID:15338614
- coq-1 (All trans-polyprenyl-diphosphate synthase PDSS1): (Nematoda Life Stage, in situ reporter) PMID:29599115
- coq-3: (Nematoda Life Stage, in situ reporter) PMID:15338614
- cox-11: (Nematoda Life Stage, in situ reporter) PMID:15338614
- cox-17: (Nematoda Life Stage, in situ reporter) PMID:15338614
- cox-6A: (Nematoda Life Stage, in situ reporter) PMID:15338614
- cox-6C (Mitochondrial cytochrome c oxidase subunit VIc/VIIs domain-containing protein): (adult Ce, in situ reporter) PMID:20226563; (elongating embryo Ce, in situ reporter) PMID:20226563; 1 more
- cpb-3: (Nematoda Life Stage, in situ reporter) PMID:15338614
- cpi-2: (Nematoda Life Stage, in situ reporter) PMID:16857685
- cpl-1: (Nematoda Life Stage, in situ reporter) PMID:11707440; (Nematoda Life Stage, in situ reporter) PMID:15338614; 3 more
- cpr-1: (Nematoda Life Stage, in situ reporter) PMID:9761670
- cpr-3: (Nematoda Life Stage, in situ reporter) PMID:15338614
- cpr-4: (larva Ce, in situ reporter) PMID:28723894; (adult Ce, in situ reporter) PMID:28723894
- cpsf-3 (Cleavage and polyadenylation specificity factor subunit 3): (Nematoda Life Stage, in situ reporter) PMID:15338614
- cpt-1: (Nematoda Life Stage, in situ reporter) PMID:15338614
- cpt-2: (Nematoda Life Stage, in situ reporter) PMID:15338614
- cpz-1: (Nematoda Life Stage, in situ reporter) PMID:14630920
- cra-1 (N-terminal acetyltransferase B complex subunit NAA25 homolog): (Nematoda Life Stage, in situ reporter) PMID:15338614
- crh-1: (Nematoda Life Stage, in situ reporter) PMID:27720609; (Nematoda Life Stage, RNA in situ) PMID:27720609
- crh-2: (Nematoda Life Stage, in situ reporter) PMID:23586691; (Nematoda Life Stage, in situ reporter) PMID:15338614
- cri-1: (Nematoda Life Stage, in situ reporter) PMID:24098140
- crim-1: (Nematoda Life Stage, in situ reporter) PMID:17869238
- crld-1 (Protein disulfide isomerase crld-1): (Nematoda Life Stage, expression assay) PMID:30407909
- crn-2: (Nematoda Life Stage, in situ reporter) PMID:15338614
- crp-1 (Cdc-42 Related Protein): (Nematoda Life Stage, in situ reporter) PMID:15659649
- crt-1: (Nematoda Life Stage, in situ reporter) PMID:17651753; (Nematoda Life Stage, in situ reporter) PMID:11580896; 1 more
- crtc-1: (Nematoda Life Stage, in situ reporter) PMID:21331044
- csb-1: (Nematoda Life Stage, RNA in situ) PMID:12095617
- csn-5: (Nematoda Life Stage, in situ reporter) PMID:15338614
- csnk-1: (Nematoda Life Stage, in situ reporter) PMID:37099597
- csr-1: (Nematoda Life Stage, expression assay) PMID:36790166
- ctnb-1: (Nematoda Life Stage, in situ reporter) PMID:17244357
- ctps-1: (Nematoda Life Stage, immunohistochemistry) PMID:32049015; (Nematoda Life Stage, in situ reporter) PMID:15338614
- cts-1: (Nematoda Life Stage, in situ reporter) PMID:15338614
- ctsa-1.1: (Nematoda Life Stage, in situ reporter) PMID:15338614
- ctsa-1.2: (Nematoda Life Stage, in situ reporter) PMID:19543383
- ctsa-2 (Carboxypeptidase): (Nematoda Life Stage, RNA in situ) PMID:10611331
- cua-1: (Nematoda Life Stage, in situ reporter) PMID:9862443; (Nematoda Life Stage, in situ reporter) PMID:27881675
- cubn-1: (Nematoda Life Stage, in situ reporter) PMID:15338614
- cuc-1: (Nematoda Life Stage, in situ reporter) PMID:9862443
- cul-1: (Nematoda Life Stage, in situ reporter) PMID:17392428
- cul-2: (Nematoda Life Stage, RNA in situ) PMID:10587644; (Nematoda Life Stage, immunohistochemistry) PMID:10587644
- cul-3: (Nematoda Life Stage, in situ reporter) PMID:15338614
- cul-4: (Nematoda Life Stage, RNA in situ) PMID:12815436
- cul-5: (Nematoda Life Stage, in situ reporter) PMID:15338614
- cul-6 (Cullin-6): (Nematoda Life Stage, in situ reporter) PMID:29103937; (Nematoda Life Stage, in situ reporter) PMID:32193347
- cup-5: (Nematoda Life Stage, in situ reporter) PMID:15338614
- cwc-15: (Nematoda Life Stage, in situ reporter) PMID:21611156
- cwn-1: (Nematoda Life Stage, in situ reporter) PMID:16930586
- cwn-2: (gastrulating embryo Ce, in situ reporter) PMID:29962933; (1.5-fold embryo Ce, in situ reporter) PMID:29962933; 11 more
- cyd-1: (Nematoda Life Stage, in situ reporter) PMID:10518501
- cye-1: (Nematoda Life Stage, in situ reporter) PMID:15338614
- cyk-4 (Rac GTPase-activating protein 1): (Nematoda Life Stage, in situ reporter) PMID:15338614
- cyld-1: (Nematoda Life Stage, in situ reporter) PMID:24098140
- cyn-16: (Nematoda Life Stage, in situ reporter) PMID:11847225
- cyn-4: (Nematoda Life Stage, in situ reporter) PMID:15151984
- cyn-5: (Nematoda Life Stage, in situ reporter) PMID:15338614; (Nematoda Life Stage, immunohistochemistry) PMID:12215411
- cyn-6 (Peptidyl-prolyl cis-trans isomerase 6): (Nematoda Life Stage, in situ reporter) PMID:12215411
- cyn-8 (Peptidyl-prolyl cis-trans isomerase 8): (Nematoda Life Stage, in situ reporter) PMID:10340496
- cyp-13A7: (Nematoda Life Stage, in situ reporter) PMID:18535361
- cyp-14A2: (Nematoda Life Stage, in situ reporter) PMID:18535361
- cyp-14A3: (Nematoda Life Stage, in situ reporter) PMID:15338614
- cyp-14A4: (Nematoda Life Stage, in situ reporter) PMID:30799287
- cyp-29A2: (Nematoda Life Stage, in situ reporter) PMID:15338614
- cyp-33C2: (Nematoda Life Stage, in situ reporter) PMID:18535361
- cyp-33E1: (Nematoda Life Stage, in situ reporter) PMID:18535361
- cyp-34A9: (Nematoda Life Stage, in situ reporter) PMID:15338614
- cyp-35A2: (Nematoda Life Stage, in situ reporter) PMID:18535361; (Nematoda Life Stage, in situ reporter) PMID:11697852; 1 more
- cyp-35A3: (Nematoda Life Stage, in situ reporter) PMID:17499272
- cyp-35A5: (Nematoda Life Stage, in situ reporter) PMID:20929438
- cyp-35B1: (Nematoda Life Stage, in situ reporter) PMID:21408062
- cyp-35C1: (Nematoda Life Stage, in situ reporter) PMID:20929438
- cyp-36A1: (Nematoda Life Stage, in situ reporter) PMID:30010540
- cyp-37A1: (Nematoda Life Stage, in situ reporter) PMID:15338614
- cysl-1: (Nematoda Life Stage, in situ reporter) PMID:22405203
- cytb-5.1: (Nematoda Life Stage, in situ reporter) PMID:29237573
- cytb-5.2: (Nematoda Life Stage, in situ reporter) PMID:29237573
- D2007.1: (larva Ce, in situ reporter) PMID:20226563; (adult Ce, in situ reporter) PMID:20226563
- D2007.2: (Nematoda Life Stage, in situ reporter) PMID:15338614
- D2030.2: (Nematoda Life Stage, in situ reporter) PMID:15338614
- D2096.11: (Nematoda Life Stage, in situ reporter) PMID:15338614
- dab-1 (PID domain-containing protein): (Nematoda Life Stage, in situ reporter) PMID:14630941
- daf-1: (Nematoda Life Stage, in situ reporter) PMID:10887089; (Nematoda Life Stage, in situ reporter) PMID:30266591
- daf-12: (Nematoda Life Stage, in situ reporter) PMID:10859169
- daf-14: (Nematoda Life Stage, in situ reporter) PMID:10625546
- daf-15: (Nematoda Life Stage, in situ reporter) PMID:15253933
- daf-16: (comma embryo Ce, expression assay) PMID:36284093; (adult Ce, expression assay) PMID:36284093; 12 more
- daf-18: (Nematoda Life Stage, in situ reporter) PMID:16153634; (Nematoda Life Stage, in situ reporter) PMID:34288923
- daf-19: (Nematoda Life Stage, in situ reporter) PMID:17244357
- daf-2: (L1 larva Ce, in situ reporter) PMID:32096469; (all stages Ce, expression assay) PMID:36284093; 5 more
- daf-22: (Nematoda Life Stage, in situ reporter) PMID:38520690; (Nematoda Life Stage, in situ reporter) PMID:19174521; 2 more
- daf-25: (Nematoda Life Stage, in situ reporter) PMID:21124861
- daf-28: (Nematoda Life Stage, in situ reporter) PMID:32981418; (Nematoda Life Stage, in situ reporter) PMID:23539137; 4 more
- daf-3: (Nematoda Life Stage, in situ reporter) PMID:9334330
- daf-31: (Nematoda Life Stage, in situ reporter) PMID:25330189; (Nematoda Life Stage, in situ reporter) PMID:15338614
- daf-36: (Nematoda Life Stage, in situ reporter) PMID:16563875
- daf-4: (Nematoda Life Stage, expression assay) PMID:31988138; (Nematoda Life Stage, in situ reporter) PMID:9334330; 1 more
- daf-41: (Nematoda Life Stage, in situ reporter) PMID:25830239
- daf-5 (Ski protein homolog): (Nematoda Life Stage, in situ reporter) PMID:14681186
- daf-6: (Nematoda Life Stage, in situ reporter) PMID:15935778
- daf-8: (Nematoda Life Stage, in situ reporter) PMID:20081192
- daf-9: (Nematoda Life Stage, in situ reporter) PMID:18854588
- dao-5: (Nematoda Life Stage, in situ reporter) PMID:24722283; (Nematoda Life Stage, in situ reporter) PMID:15338614; 1 more
- dbt-1: (Nematoda Life Stage, in situ reporter) PMID:26683372
- dcap-1: (Nematoda Life Stage, in situ reporter) PMID:15338614
- dcr-1: (Nematoda Life Stage, in situ reporter) PMID:22958919
- dct-1: (Nematoda Life Stage, in situ reporter) PMID:25896323
- dct-13: (Nematoda Life Stage, in situ reporter) PMID:17244357
- dct-18: (Nematoda Life Stage, in situ reporter) PMID:15338614
- dct-6: (Nematoda Life Stage, in situ reporter) PMID:15338614
- ddl-1: (Nematoda Life Stage, in situ reporter) PMID:22265419
- ddn-1: (Nematoda Life Stage, in situ reporter) PMID:29301909
- ddn-2: (Nematoda Life Stage, in situ reporter) PMID:29301909
- ddr-2: (Nematoda Life Stage, in situ reporter) PMID:15338614
- dec-7: (Nematoda Life Stage, in situ reporter) PMID:37067458
- decr-1.1: (Nematoda Life Stage, in situ reporter) PMID:15338614
- del-5: (Nematoda Life Stage, in situ reporter) PMID:35666106
- depd-5: (Nematoda Life Stage, in situ reporter) PMID:15338614
- dgk-3: (Nematoda Life Stage, in situ reporter) PMID:15338614
- dgk-4: (Nematoda Life Stage, in situ reporter) PMID:15338614
- dhc-1: (Nematoda Life Stage, in situ reporter) PMID:15338614
- dhcr-24: (Nematoda Life Stage, in situ reporter) PMID:32559444
- dhhc-10: (Nematoda Life Stage, in situ reporter) PMID:17244357
- dhhc-4: (Nematoda Life Stage, in situ reporter) PMID:15338614
- dhhc-6: (Nematoda Life Stage, in situ reporter) PMID:15338614
- dhs-19: (Nematoda Life Stage, in situ reporter) PMID:15338614
- dhs-21: (Nematoda Life Stage, in situ reporter) PMID:21477590; (Nematoda Life Stage, in situ reporter) PMID:11997343
- dhs-23: (Nematoda Life Stage, in situ reporter) PMID:15338614; (Nematoda Life Stage, in situ reporter) PMID:17499272
- dhs-28: (Nematoda Life Stage, in situ reporter) PMID:19496754; (Nematoda Life Stage, in situ reporter) PMID:38520690
- dhs-9: (Nematoda Life Stage, in situ reporter) PMID:29702244; (Nematoda Life Stage, in situ reporter) PMID:15338614
- did-2: (Nematoda Life Stage, in situ reporter) PMID:16049479
- die-1 (C2H2-type domain-containing protein): (Nematoda Life Stage, immunohistochemistry) PMID:11456452
- dif-1: (Nematoda Life Stage, RNA in situ) PMID:7774589
- dig-1: (Nematoda Life Stage, in situ reporter) PMID:15338614; (Nematoda Life Stage, in situ reporter) PMID:16887823
- din-1: (Nematoda Life Stage, in situ reporter) PMID:15314028
- djr-1.1 (Glutathione-independent glyoxalase DJR-1.1): (Nematoda Life Stage, in situ reporter) PMID:22523093
- djr-1.2: (Nematoda Life Stage, in situ reporter) PMID:15338614
- dkf-2 (Serine/threonine-protein kinase dkf-2): (larva Ce, in situ reporter) PMID:19371715; (fully-elongated embryo Ce, in situ reporter) PMID:19371715; 3 more
- dlat-1: (Nematoda Life Stage, in situ reporter) PMID:15338614
- dlc-1: (Nematoda Life Stage, in situ reporter) PMID:24030151; (Nematoda Life Stage, in situ reporter) PMID:31624276; 2 more
- dlc-2: (Nematoda Life Stage, in situ reporter) PMID:21695221
- dlg-1: (Nematoda Life Stage, immunohistochemistry) PMID:11161560; (1.5-fold embryo Ce, in situ reporter) PMID:28539408; 10 more
- dmd-10: (Nematoda Life Stage, in situ reporter) PMID:17244357
- dmd-3: (L1 larva Ce, in situ reporter) PMID:38880276; (Nematoda Life Stage, in situ reporter) PMID:18550714; 7 more
- dmd-5: (Nematoda Life Stage, in situ reporter) PMID:17244357
- dmd-6: (Nematoda Life Stage, in situ reporter) PMID:23586691
- dmd-7: (Nematoda Life Stage, in situ reporter) PMID:17244357
- dmd-9 (DM domain-containing protein): (Nematoda Life Stage, in situ reporter) PMID:17244357
- dnc-2: (Nematoda Life Stage, in situ reporter) PMID:21611156
- dnj-10: (Nematoda Life Stage, in situ reporter) PMID:15338614
- dnj-11: (Nematoda Life Stage, in situ reporter) PMID:15338614
- dnj-12: (Nematoda Life Stage, in situ reporter) PMID:15338614
- dnj-17: (Nematoda Life Stage, in situ reporter) PMID:27185401
- dnj-20: (Nematoda Life Stage, in situ reporter) PMID:15338614
- dnj-27 (DnaJ homolog subfamily C member 10;Thioredoxin domain-containing protein): (Nematoda Life Stage, in situ reporter) PMID:23641861
- dnj-28 (J domain-containing protein): (Nematoda Life Stage, in situ reporter) PMID:15338614
- dnj-9: (Nematoda Life Stage, in situ reporter) PMID:15338614
- dnpp-1: (Nematoda Life Stage, in situ reporter) PMID:11997343; (Nematoda Life Stage, in situ reporter) PMID:23427264
- dock-11: (Nematoda Life Stage, in situ reporter) PMID:15338614
- dod-17: (Nematoda Life Stage, in situ reporter) PMID:23312285
- dod-22: (Nematoda Life Stage, in situ reporter) PMID:17526726
- dohh-1: (Nematoda Life Stage, in situ reporter) PMID:15338614
- dop-1: (adult Ce, in situ reporter) PMID:27261197
- dop-4: (Nematoda Life Stage, in situ reporter) PMID:16001968
- dop-6: (Nematoda Life Stage, in situ reporter) PMID:33378642
- dpf-5: (Nematoda Life Stage, in situ reporter) PMID:15338614
- dpf-6: (Nematoda Life Stage, in situ reporter) PMID:15338614
- dpy-11: (Nematoda Life Stage, in situ reporter) PMID:15338614; (Nematoda Life Stage, in situ reporter) PMID:28179109
- dpy-22: (Nematoda Life Stage, in situ reporter) PMID:11997343
- dpy-31 (Zinc metalloproteinase dpy-31): (Nematoda Life Stage, RNA in situ) PMID:16854972; (Nematoda Life Stage, in situ reporter) PMID:20109220
- drag-1: (Nematoda Life Stage, in situ reporter) PMID:20534671
- drd-1: (Nematoda Life Stage, in situ reporter) PMID:15338614
- dre-1: (Nematoda Life Stage, in situ reporter) PMID:17336909
- drl-1: (Nematoda Life Stage, in situ reporter) PMID:34849856
- drp-1: (Nematoda Life Stage, in situ reporter) PMID:10619028
- drr-2: (Nematoda Life Stage, in situ reporter) PMID:20456299
- dsc-1: (Nematoda Life Stage, in situ reporter) PMID:15338614
- dsc-4: (Nematoda Life Stage, in situ reporter) PMID:14657502
- dsh-1: (Nematoda Life Stage, in situ reporter) PMID:15338614
- dsh-2 (DiSHevelled related): (Nematoda Life Stage, in situ reporter) PMID:15338614
- dsl-1: (Nematoda Life Stage, in situ reporter) PMID:15338614
- dss-1: (Nematoda Life Stage, in situ reporter) PMID:18471277
- dut-1: (Nematoda Life Stage, in situ reporter) PMID:11997343
- duxl-1: (Nematoda Life Stage, in situ reporter) PMID:15338614; (adult Ce, in situ reporter) PMID:22901814
- dve-1: (L4 larva Ce, in situ reporter) PMID:22901814; (Nematoda Life Stage, in situ reporter) PMID:17244357; 1 more
- dyf-11: (Nematoda Life Stage, in situ reporter) PMID:15338614; (Nematoda Life Stage, in situ reporter) PMID:18173744
- dyf-5 (Serine/threonine-protein kinase dyf-5): (Nematoda Life Stage, in situ reporter) PMID:15338614
- dylt-1: (Nematoda Life Stage, in situ reporter) PMID:21695221
- dyn-1 (Dynamin): (Nematoda Life Stage, in situ reporter) PMID:16740477; (Nematoda Life Stage, in situ reporter) PMID:15338614; 1 more
- dyrb-1: (Nematoda Life Stage, in situ reporter) PMID:21695221
- dys-1 (Dystrophin;Dystrophin-1): (Nematoda Life Stage, in situ reporter) PMID:15338614
- E02D9.1: (Nematoda Life Stage, in situ reporter) PMID:15338614
- eaf-1: (Nematoda Life Stage, in situ reporter) PMID:21880729
- eak-7: (Nematoda Life Stage, in situ reporter) PMID:15338614; (Nematoda Life Stage, in situ reporter) PMID:20620993
- eat-17: (Nematoda Life Stage, in situ reporter) PMID:23792950
- eat-4 (Major facilitator superfamily (MFS) profile domain-containing protein;putative vesicular glutamate transporter eat-4): (Nematoda Life Stage, in situ reporter) PMID:33378642; (Nematoda Life Stage, in situ reporter) PMID:15338614; 1 more
- eat-6: (Nematoda Life Stage, in situ reporter) PMID:18599311
- ebp-2: (larva Ce, in situ reporter) PMID:20226563; (adult Ce, in situ reporter) PMID:20226563
- ech-1.2: (Nematoda Life Stage, in situ reporter) PMID:15338614
- ech-3: (Nematoda Life Stage, in situ reporter) PMID:18515547; (Nematoda Life Stage, in situ reporter) PMID:18522834
- ech-4: (adult Ce, in situ reporter) PMID:21539519
- eea-1: (Nematoda Life Stage, in situ reporter) PMID:11927551
- EEED8.2: (Nematoda Life Stage, in situ reporter) PMID:18515547; (Nematoda Life Stage, in situ reporter) PMID:18522834
- eef-1A.1: (Nematoda Life Stage, in situ reporter) PMID:31073019; (Nematoda Life Stage, in situ reporter) PMID:15338614; 2 more
- eel-1: (Nematoda Life Stage, in situ reporter) PMID:16049479; (Nematoda Life Stage, in situ reporter) PMID:28445732
- efl-2: (Nematoda Life Stage, in situ reporter) PMID:17244357
- efl-3: (L3 larva Ce, in situ reporter) PMID:22901814
- EGAP798.1: (Nematoda Life Stage, in situ reporter) PMID:15338614
- egl-15: (Nematoda Life Stage, in situ reporter) PMID:11997343
- egl-19: (Nematoda Life Stage, in situ reporter) PMID:15338614
- egl-3: (Nematoda Life Stage, in situ reporter) PMID:15338614
- egl-4: (Nematoda Life Stage, in situ reporter) PMID:12571101; (Nematoda Life Stage, in situ reporter) PMID:15338614; 1 more
- egl-43: (Nematoda Life Stage, in situ reporter) PMID:17573066
- egl-44 (TEA domain-containing protein;Transcription enhancer factor-like protein egl-44): (Nematoda Life Stage, in situ reporter) PMID:11274062; (Nematoda Life Stage, in situ reporter) PMID:23586691; 1 more
- egl-5: (Nematoda Life Stage, in situ reporter) PMID:17244357
- egl-8: (Nematoda Life Stage, immunohistochemistry) PMID:10571227; (Nematoda Life Stage, in situ reporter) PMID:10571228
- egli-1: (Nematoda Life Stage, in situ reporter) PMID:15338614; (Nematoda Life Stage, in situ reporter) PMID:15533247
- egrh-1: (Nematoda Life Stage, immunohistochemistry) PMID:20736289
- ehbp-1: (Nematoda Life Stage, in situ reporter) PMID:20573983
- ehs-1: (Nematoda Life Stage, in situ reporter) PMID:26291158
- eif-1: (Nematoda Life Stage, in situ reporter) PMID:20855569; (Nematoda Life Stage, in situ reporter) PMID:15338614
- eif-1.A (Eukaryotic translation initiation factor 4C): (Nematoda Life Stage, in situ reporter) PMID:15338614
- eif-2A: (Nematoda Life Stage, in situ reporter) PMID:15338614
- eif-2Bepsilon: (Nematoda Life Stage, in situ reporter) PMID:15338614
- eif-3.E: (Nematoda Life Stage, in situ reporter) PMID:15338614
- eif-3.H: (Nematoda Life Stage, in situ reporter) PMID:15338614
- eif-3.L: (Nematoda Life Stage, in situ reporter) PMID:15338614
- eif-6: (Nematoda Life Stage, in situ reporter) PMID:15338614
- elc-1: (Nematoda Life Stage, in situ reporter) PMID:26361075
- ell-1: (Nematoda Life Stage, in situ reporter) PMID:21880729
- elo-1: (Nematoda Life Stage, in situ reporter) PMID:15338614
- elo-2: (Nematoda Life Stage, in situ reporter) PMID:12586704
- elo-5: (Nematoda Life Stage, in situ reporter) PMID:15340492; (Nematoda Life Stage, in situ reporter) PMID:17113066
- elo-6: (Nematoda Life Stage, in situ reporter) PMID:15340492; (Nematoda Life Stage, in situ reporter) PMID:16354718
- elp-1: (Nematoda Life Stage, in situ reporter) PMID:19014691
- elpc-2: (Nematoda Life Stage, in situ reporter) PMID:31213517
- elt-2: (embryo Ce, in situ reporter) PMID:26896592; (Nematoda Life Stage, in situ reporter) PMID:17244357; 5 more
- elt-3: (Nematoda Life Stage, in situ reporter) PMID:18662544; (Nematoda Life Stage, RNA in situ) PMID:36196618
- elt-4: (elongating embryo Ce, in situ reporter) PMID:22901814; (Nematoda Life Stage, in situ reporter) PMID:14573471; 2 more
- elt-7: (Nematoda Life Stage, in situ reporter) PMID:15338614; (Nematoda Life Stage, in situ reporter) PMID:20807527; 1 more
- emb-5: (Nematoda Life Stage, in situ reporter) PMID:15338614
- emb-8: (Nematoda Life Stage, in situ reporter) PMID:28760992
- emb-9: (Nematoda Life Stage, expression assay) PMID:32550405; (Nematoda Life Stage, immunohistochemistry) PMID:9166416
- emc-2: (Nematoda Life Stage, in situ reporter) PMID:21611156; (Nematoda Life Stage, in situ reporter) PMID:15338614
- emr-1: (Nematoda Life Stage, in situ reporter) PMID:15338614
- end-3: (Nematoda Life Stage, in situ reporter) PMID:18287204; (Nematoda Life Stage, in situ reporter) PMID:18587405
- endu-2: (Nematoda Life Stage, in situ reporter) PMID:33627668; (Nematoda Life Stage, in situ reporter) PMID:30104389; 3 more
- enol-1: (Nematoda Life Stage, in situ reporter) PMID:15338614
- enpl-1: (Nematoda Life Stage, expression assay) PMID:33037039; (Nematoda Life Stage, in situ reporter) PMID:15338614
- ent-1: (Nematoda Life Stage, in situ reporter) PMID:15371014
- ent-2: (Nematoda Life Stage, in situ reporter) PMID:15371014
- epc-1: (Nematoda Life Stage, in situ reporter) PMID:15338614
- epg-3: (Nematoda Life Stage, in situ reporter) PMID:15338614; (Nematoda Life Stage, in situ reporter) PMID:20550938
- epg-4: (larva Ce, in situ reporter) PMID:31204564; (Nematoda Life Stage, in situ reporter) PMID:20550938; 1 more
- epg-5: (Nematoda Life Stage, in situ reporter) PMID:20550938; (adult Ce, in situ reporter) PMID:31204564; 1 more
- epg-8: (Nematoda Life Stage, in situ reporter) PMID:21116129
- epg-9: (adult Ce, in situ reporter) PMID:31204564; (larva Ce, in situ reporter) PMID:31204564; 1 more
- epi-1 (Laminin-like protein epi-1): (Nematoda Life Stage, RNA in situ) PMID:12783803
- epn-1: (Nematoda Life Stage, in situ reporter) PMID:23861060
- eppl-1: (Nematoda Life Stage, in situ reporter) PMID:29301909
- eps-8: (embryo Ce, expression assay) PMID:34242576; (Nematoda Life Stage, in situ reporter) PMID:16688213; 1 more
- ept-1: (Nematoda Life Stage, in situ reporter) PMID:15338614
- erd-2.1 (ER lumen protein-retaining receptor erd-2.1): (Nematoda Life Stage, in situ reporter) PMID:15338614
- erfa-3: (Nematoda Life Stage, in situ reporter) PMID:15338614
- erg-28: (Nematoda Life Stage, in situ reporter) PMID:28168949
- erm-1: (larva Ce, in situ reporter) PMID:32586975
- erp-44.1: (Nematoda Life Stage, in situ reporter) PMID:15338614
- etfa-1: (Nematoda Life Stage, in situ reporter) PMID:15338614
- ets-10: (dauer larva Ce, in situ reporter) PMID:31242447; (L2d larva Ce, in situ reporter) PMID:31242447
- ets-4: (Nematoda Life Stage, in situ reporter) PMID:15338614; (Nematoda Life Stage, in situ reporter) PMID:20862312; 1 more
- exc-4: (Nematoda Life Stage, in situ reporter) PMID:16737711
- exc-9: (Nematoda Life Stage, in situ reporter) PMID:18384766
- exl-1: (Nematoda Life Stage, in situ reporter) PMID:16737711; (Nematoda Life Stage, in situ reporter) PMID:14684823
- exoc-7 (Exocyst complex component 7): (Nematoda Life Stage, in situ reporter) PMID:22389680
- exos-1 (Exosome complex component CSL4 homolog): (Nematoda Life Stage, in situ reporter) PMID:15338614
- eya-1: (Nematoda Life Stage, in situ reporter) PMID:15338614
- F01D4.5: (Nematoda Life Stage, in situ reporter) PMID:31043480
- F01F1.15: (Nematoda Life Stage, in situ reporter) PMID:15338614
- F01F1.2: (Nematoda Life Stage, in situ reporter) PMID:11997343
- F01G4.6: (Nematoda Life Stage, in situ reporter) PMID:15338614
- F08B12.4: (adult Ce, in situ reporter) PMID:20226563; (larva Ce, in situ reporter) PMID:20226563
- F08F8.7 (Ribulose-phosphate 3-epimerase): (Nematoda Life Stage, in situ reporter) PMID:15338614
- F08F8.9: (Nematoda Life Stage, in situ reporter) PMID:15338614
- F08G12.1: (Nematoda Life Stage, in situ reporter) PMID:17612406; (Nematoda Life Stage, in situ reporter) PMID:18284693; 1 more
- F09C8.1: (Nematoda Life Stage, RNA in situ) PMID:10611331
- F09E5.3: (Nematoda Life Stage, in situ reporter) PMID:15338614
- F09G2.2: (Nematoda Life Stage, in situ reporter) PMID:24098140
- F09G2.8: (Nematoda Life Stage, in situ reporter) PMID:15338614
- F10A3.4: (Nematoda Life Stage, in situ reporter) PMID:17526726
- F10C2.5: (Nematoda Life Stage, in situ reporter) PMID:35192599
- F10C2.7: (Nematoda Life Stage, in situ reporter) PMID:17244357
- F10E7.5: (Nematoda Life Stage, in situ reporter) PMID:15338614
- F10E9.11: (Nematoda Life Stage, in situ reporter) PMID:15338614
- F11A10.5: (Nematoda Life Stage, in situ reporter) PMID:15338614
- F11F1.1: (Nematoda Life Stage, in situ reporter) PMID:15338614
- F13A2.4: (Nematoda Life Stage, in situ reporter) PMID:16049479
- F13B12.1: (Nematoda Life Stage, in situ reporter) PMID:15338614; (Nematoda Life Stage, in situ reporter) PMID:21611156
- F21G4.1: (Nematoda Life Stage, in situ reporter) PMID:15338614
- F22E5.9: (larva Ce, in situ reporter) PMID:20226563; (adult Ce, in situ reporter) PMID:20226563
- F22F7.2: (Nematoda Life Stage, in situ reporter) PMID:15338614
- F23F1.5: (Nematoda Life Stage, in situ reporter) PMID:15338614
- F23H11.4 (Rho-GAP domain-containing protein): (Nematoda Life Stage, in situ reporter) PMID:16049479
- F23H11.5: (Nematoda Life Stage, expression assay) PMID:11473578
- F25B5.6 (Putative folylpolyglutamate synthase): (Nematoda Life Stage, in situ reporter) PMID:15338614
- F25F2.1: (Nematoda Life Stage, in situ reporter) PMID:15338614
- F26A1.1: (Nematoda Life Stage, in situ reporter) PMID:15338614
- F26A1.7: (Nematoda Life Stage, in situ reporter) PMID:15338614
- F26A1.8: (Nematoda Life Stage, in situ reporter) PMID:15338614
- F26A3.5: (Nematoda Life Stage, in situ reporter) PMID:11997343
- F26C11.3 (uncharacterized protein): (Nematoda Life Stage, in situ reporter) PMID:19875417
- F26F4.6: (Nematoda Life Stage, in situ reporter) PMID:15338614
